Organism: Rattus norvegicus (genes given as human orthologs)
Source: Harmonizome dataset MoTrPAC Rat Endurance Exercise Training
Set type: tissue sample
Association: gene-tissue sample association by differential expression of gene across tissue samples
Measurement: gene expression by RNA-seq

High expression (17):
THEM5, TRIM67, DSC1, LY6D, KRT32, LILRB1, SIK1, IL33R, GNB4, SLC25A35, SCN3A, EDEM1, EPB41L3, PPL, C7, ZNF260, FMO1

Low expression (19):
TMEM233, MOXD1, KCNC1, CHRNA3, KLK5, ACSM1, TCEAL5, ACTC1, KRT25, AMY1A, FAIM, ERCC6, RECQL5, UCP3, SPMIP11, LPO, OGT, CCDC107, HYAL4

Set: t70-white-adipose_male_1w
rat tissue sample identified by [tissue]_[sex]_[age in weeks] (Molecular Transducers of Physical Activity Consortium)
